Organism: Homo sapiens
Source: Harmonizome dataset HMDB Metabolites of Enzymes
Set type: metabolite
Association: protein-metabolite associations by manual literature curation
Measurement: association by literature curation

Genes (34):
- MTTP (microsomal triglyceride transfer protein)
- PNLIPRP2 (pancreatic lipase related protein 2 (gene/pseudogene))
- CPT1A (carnitine palmitoyltransferase 1A)
- APOB (apolipoprotein B)
- CPT2 (carnitine palmitoyltransferase 2)
- CD36 (CD36 molecule (CD36 blood group))
- APOA1 (apolipoprotein A1)
- DGAT1 (diacylglycerol O-acyltransferase 1)
- LIPG (lipase G, endothelial type)
- PNPLA3 (patatin like domain 3, 1-acylglycerol-3-phosphate O-acyltransferase)
- CETP (cholesteryl ester transfer protein)
- SLC27A1 (solute carrier family 27 member 1)
- LIPA (lipase A, lysosomal acid type)
- LIPC (lipase C, hepatic type)
- LIPF (lipase F, gastric type)
- PNPLA4 (patatin like domain 4, phospholipase and triacylglycerol lipase)
- MOGAT3 (monoacylglycerol O-acyltransferase 3)
- MOGAT1 (monoacylglycerol O-acyltransferase 1)
- CES1 (carboxylesterase 1)
- PNLIPRP1 (pancreatic lipase related protein 1)
- CPT1B (carnitine palmitoyltransferase 1B)
- P4HB (prolyl 4-hydroxylase subunit beta)
- APOA4 (apolipoprotein A4)
- MGLL (monoglyceride lipase)
- LPL (lipoprotein lipase)
- APOC3 (apolipoprotein C3)
- MOGAT2 (monoacylglycerol O-acyltransferase 2)
- DGAT2 (diacylglycerol O-acyltransferase 2)
- PLB1 (phospholipase B1)
- APOA5 (apolipoprotein A5)
- PNLIP (pancreatic lipase)
- LIPE (lipase E, hormone sensitive type)
- CEL (carboxyl ester lipase)
- APOE (apolipoprotein E)

Gene set: TG(14:0/18:3(9Z,12Z,15Z)/20:1(11Z))
Link: http://www.hmdb.ca/metabolites/HMDB42762
